Organism: Homo sapiens
Source: DisGeNET, all sources
Class: Disease or Syndrome

Score 0.3 or more (1):
FOLR1

Score 0.1 to 0.3 (1):
MTFMT

Score below 0.1, mostly text-mined (6):
- FOLR2 (folate receptor beta)
- SLC46A1 (solute carrier family 46 member 1)
- CSF2 (colony stimulating factor 2)
- DHFR (dihydrofolate reductase)
- LAMC2 (laminin subunit gamma 2)
- TNF (tumor necrosis factor)

Disease: Neurodegeneration Due To Cerebral Folate Transport Deficiency
UMLS: C2751584
